Organism: Rattus norvegicus
Source: Gene Ontology annotations
Aspect: biological process
Evidence codes: IBA biological aspect of ancestor; IDA direct assay; IEA electronic annotation; ISO sequence orthology; ISS sequence or structural similarity; TAS traceable author statement

Genes annotated directly (23):
- Apc: acts upstream of or within, ISO | involved in, IEA
- Apcdd1 (APC down-regulated 1): involved in, IEA; IBA; ISO
- Axin1 (axin 1): acts upstream of or within, ISO | involved in, TAS PMID:15063782; IEA
- Axin2 (axin 2): involved in, IDA PMID:9566905; IEA
- C12h12orf43 (similar to human chromosome 12 open reading frame 43): involved in, IBA
- Cby1 (chibby 1, beta catenin antagonist): involved in, IBA; ISO
- Chd8 (chromodomain helicase DNA binding protein 8): involved in, IDA PMID:10921920; IDA PMID:16452319; IEA
- Ctnnbip1 (catenin, beta-interacting protein 1): acts upstream of or within, ISO | involved in, IBA
- Dact1 (dishevelled-binding antagonist of beta-catenin 1): acts upstream of or within, ISO | involved in, ISO
- Dkk1: acts upstream of or within, ISO | involved in, IEA; ISO
- Frzb (frizzled-related protein): acts upstream of or within, ISO | involved in, ISO
- Grb10 (growth factor receptor bound protein 10): involved in, ISS; IBA; ISO
- Lzts2 (leucine zipper tumor suppressor 2): acts upstream of or within, ISO | involved in, IEA
- Nkd2: involved in, IEA; IBA
- Nxn (nucleoredoxin): involved in, IBA; IEA; ISO
- Rack1 (receptor for activated C kinase 1): involved in, ISS
- Sfrp1 (secreted frizzled-related protein 1): acts upstream of or within, ISO | involved in, TAS PMID:12813463; IDA PMID:16149051; ISO
- Shisa2 (shisa family member 2): acts upstream of or within, ISO | involved in, IBA
- Sost (sclerostin): acts upstream of or within, ISO | involved in, IBA
- Sostdc1 (sclerostin domain containing 1): involved in, IBA; IEA; ISO
- Tax1bp3 (Tax1 binding protein 3): involved in, ISS; ISO
- Tsc2 (TSC complex subunit 2): involved in, IDA PMID:12511557
- Tsku (tsukushi, small leucine rich proteoglycan): acts upstream of or within, ISS; ISO

Genes annotated directly: involved in, IEA; ISO (9):
- Dact3 (dishevelled-binding antagonist of beta-catenin 3)
- Dkk2
- Notum (NOTUM, palmitoleoyl-protein carboxylesterase)
- Rnf43 (ring finger protein 43)
- Sfrp2 (secreted frizzled-related protein 2)
- Sox17 (SRY-box transcription factor 17)
- Sox30 (SRY-box transcription factor 30)
- Trabd2b (TraB domain containing 2B)
- Znrf3 (zinc and ring finger 3)

Genes annotated directly: acts upstream of or within, ISO (10):
- Gsc (goosecoid homeobox)
- Lect2 (leukocyte cell-derived chemotaxin 2)
- Hmga2 (high mobility group AT-hook 2)
- Sox2 (SRY-box transcription factor 2)
- Shh (sonic hedgehog signaling molecule)
- Lrp1 (LDL receptor related protein 1)
- Six3 (SIX homeobox 3)
- Barx1 (BARX homeobox 1)
- Csnk1e (casein kinase 1, epsilon)
- Fgf9 (fibroblast growth factor 9)

Genes annotated directly: involved in, IEA (5):
- Dkk3
- Dkk4
- Apcdd1l (APC down-regulated 1 like)
- Apc2
- Nod2 (nucleotide-binding oligomerization domain containing 2)

Genes annotated directly: involved in, ISO (9):
- App (amyloid beta precursor protein)
- Cxxc4 (CXXC finger protein 4)
- Hic1 (HIC ZBTB transcriptional repressor 1)
- Mdfi (MyoD family inhibitor)
- Nfatc4 (nuclear factor of activated T-cells 4)
- Nlk (nemo like kinase)
- Tle1 (TLE family member 1, transcriptional corepressor)
- Vgll4 (vestigial-like family member 4)
- Wwox (WW domain-containing oxidoreductase)

Shown not to apply (2):
- Aida (axin interactor, dorsalization associated): involved in, ISO
- Cer1 (cerberus 1, DAN family BMP antagonist): involved in, ISO

Further genes annotated to more specific terms (121):
Alpk2, Amer1, Amer2, Amfr, Ankrd6, Apoe, Bicc1, Bmp2, Cav1, Ccdc88c, Cdh1, Cdh2, Cdon, Csnk1a1, Cthrc1, Ctnnb1, Cyld, Dab2, Dab2ip, Ddit3, Draxin, Egr1, Emd, Fermt1, Foxo1,
Foxo3, Frmd8, Fuz, Fzd1, Fzd6, G3bp1, Gli1, Gli3, Gpc3, Grem1, Gsk3a, Gsk3b, Hdac1, Hdac2, Ift80, Invs, Isl1, Jade1, Kctd1, Kremen1, Lats1, Lats2, Limd1, Lmbr1l, Lrp4,
Lrp6, Mad2l2, Mapk14, Mcc, Mdk, Mesp1, Mest, Mir1, Mir154, Mir199a2, Mir1a-1, Mir212, Mir29b-3, Mir29b1, Mir29b2, Mir665, Mllt3, Nherf1, Nkx2-5, Nog, Notch1, Nphp3, Nphp4, Nppa, Otud5,
Pfdn5, Ppp2ca, Ppp2r3a, Prickle1, Prkn, Ptpro, Ptpru, Rbms3, Rnf213, Ror2, Ruvbl2, Scyl2, Sdhaf2, Sfrp4, Sfrp5, Shisa3, Shisa6, Siah2, Smad4, Snai2, Sox10, Sox13, Sox9, Stk11, Stk3,
Stk4, Tbx18, Tcf7l2, Tle2, Tle3, Tle4, Tle5, Tle6, Tle7, Tmem131l, Tmem170b, Tmem196, Tmem278, Tmem64, Tmem88, Tpbg, Ubac2, Wnt11, Wnt5a, Wnt5b, Wwtr1

GO term: negative regulation of Wnt signaling pathway
Any process that stops, prevents, or reduces the frequency, rate or extent of the Wnt signaling pathway.
Identifier: GO:0030178
Synonyms: down regulation of frizzled signaling pathway; down regulation of Wnt receptor signaling pathway; down-regulation of frizzled signaling pathway; down-regulation of Wnt receptor signaling pathway; downregulation of frizzled signaling pathway; downregulation of Wnt receptor signaling pathway
Parent terms: is a negative regulation of signal transduction; is a regulation of Wnt signaling pathway
Regulates: negatively regulates Wnt signaling pathway
Child terms with annotated genes: negative regulation of Wnt signaling pathway involved in heart development (1); Wnt receptor catabolic process (2); negative regulation of canonical Wnt signaling pathway (144); negative regulation of non-canonical Wnt signaling pathway (7)
